Organism: Homo sapiens
Source: miEAA, miRPathDB GO Biological process mature

microRNAs (3):
- hsa-miR-221-3p
- hsa-miR-223-3p
- hsa-miR-548at-5p

microRNA set: regulation of double-strand break repair via homologous recombination
